Organism: Homo sapiens
Source: Probes & Drugs

Targets (16):
- GABRA1 (gamma-aminobutyric acid type A receptor subunit alpha1): biochemical pActivity 7.2
- GABRA2 (gamma-aminobutyric acid type A receptor subunit alpha2): biochemical pActivity 7.2
- GABRA3 (gamma-aminobutyric acid type A receptor subunit alpha3): biochemical pActivity 7.2
- GABRA4 (gamma-aminobutyric acid type A receptor subunit alpha4): biochemical pActivity 7.2
- GABRA5 (gamma-aminobutyric acid type A receptor subunit alpha5): biochemical pActivity 7.2
- GABRA6 (gamma-aminobutyric acid type A receptor subunit alpha6): biochemical pActivity 7.2
- GABRB1 (gamma-aminobutyric acid type A receptor subunit beta1): biochemical pActivity 7.2
- GABRB2 (gamma-aminobutyric acid type A receptor subunit beta2): biochemical pActivity 7.2
- GABRB3 (gamma-aminobutyric acid type A receptor subunit beta3): biochemical pActivity 7.2
- GABRD (gamma-aminobutyric acid type A receptor subunit delta): biochemical pActivity 7.2
- GABRE (gamma-aminobutyric acid type A receptor subunit epsilon): biochemical pActivity 7.2
- GABRG1 (gamma-aminobutyric acid type A receptor subunit gamma1): biochemical pActivity 7.2
- GABRG2 (gamma-aminobutyric acid type A receptor subunit gamma2): biochemical pActivity 7.2
- GABRG3 (gamma-aminobutyric acid type A receptor subunit gamma3): biochemical pActivity 7.2
- GABRP (gamma-aminobutyric acid type A receptor subunit pi): biochemical pActivity 7.2
- GABRQ (gamma-aminobutyric acid type A receptor subunit theta): biochemical pActivity 7.2

Compound: RO-145975
